Organism: Homo sapiens
Source: Enrichr library DisGeNET
Set type: genes associated with a disease
Resource: https://www.disgenet.org

Genes (79):
COL11A1, PEX16, REV3L, COL4A1, PAX6, BUB3, GRIP1, BUB1, FKTN, B3GLCT, LTBP2, MMP14, FKRP, POMT2, TRIP13, PEX12, PORCN, BUB1B, RIPK4, CRYAA, PDGFB, CYP1B1, ABCA1, PIGN, FRAS1,
POMGNT2, B4GAT1, PEX5, RSPO1, JAG1, PEX1, STS, SLC4A11, B3GALNT2, FLNB, COL8A2, PDGFRB, KRAS, LARGE1, IKBKG, CTSA, PEX26, SUMF1, PEX14, PEX19, SLC4A4, PEX11B, FGFR1, CRPPA, ALDH18A1,
TAT, TWIST2, PEX2, PLXND1, RXYLT1, FREM2, PEX13, PEX6, TGFBI, XPR1, CEP57, GLB1, FUCA1, PITX2, IDUA, PEX3, DAG1, LCAT, PEX10, GUSB, MCOLN1, APOA1, POMT1, PIGL, GLA,
POMK, SLC20A2, POMGNT1, NEU1

Gene set: Corneal Opacity
